Organism: Escherichia coli K-12
Source: Gene Ontology annotations
Aspect: molecular function
Evidence codes: IEA electronic annotation

Genes annotated directly: enables, IEA (4):
cpsG, glmM, gpmA, pgm

Further genes annotated to more specific terms (7):
ytjC, yqaB, gmhA, ycjU, deoB, yhfW, gpmM

GO term: intramolecular phosphotransferase activity
Catalysis of the transfer of a phosphate group from one position to another within a single molecule.
Identifier: GO:0016868
Synonyms: intramolecular transferase activity, phosphotransferases; phosphomutase activity; phosphotransferase activity, with regeneration of donors, apparently catalyzing intramolecular transfers
Parent terms: is a intramolecular transferase activity
Child terms with annotated genes: phosphoglucomutase activity (1); phosphomannomutase activity (2); phosphoglycerate mutase activity (3); beta-phosphoglucomutase activity (2); phosphoglucosamine mutase activity (1); D-sedoheptulose 7-phosphate isomerase activity (1); phosphopentomutase activity (2)
